Organism: Drosophila melanogaster
Source: Alliance of Genome Resources disease annotations
Evidence codes: IEA electronic annotation

Associated genes (1):
- Itpr (Inositol 1,4,5,-trisphosphate receptor): implicated via orthology, IEA based on ITPR1 (Hsa)

Disease: spinocerebellar ataxia 15
An autosomal dominant cerebellar ataxia that is characterized by progressive ataxia, nystagmus, dysarthria and dysphagia, has material basis in mutation in the ITPR1 gene.
Identifier: DOID:0050965
Synonyms: SCA15; SCA16; spinocerebellar ataxia 16; spinocerebellar ataxia type 15; spinocerebellar ataxia type 15/16; spinocerebellar ataxia type 16
Parent terms: is a autosomal dominant cerebellar ataxia
